Organism: Xenopus tropicalis
Source: Gene Ontology annotations
Aspect: molecular function
Evidence codes: IBA biological aspect of ancestor; IEA electronic annotation

Genes annotated directly (2):
- uqcrfs1: enables, IEA
- mt-cyb: enables, IEA | contributes to, IBA

GO term: quinol-cytochrome-c reductase activity
Enables the transfer of a solute or solutes from one side of a membrane to the other according to the reaction: a quinol + 2 Fe(III)-cytochrome c = a quinone + 2 Fe(II)-cytochrome c + 2 H+(out).
Identifier: GO:0008121
Parent terms: is a electron transfer activity; is a proton transmembrane transporter activity; is a oxidoreduction-driven active transmembrane transporter activity; is a oxidoreductase activity, acting on diphenols and related substances as donors; is a active monoatomic ion transmembrane transporter activity
